# MRPL42

Organism: Homo sapiens
Source: miEAA, miRTarBase mature

microRNAs (3):
- hsa-miR-193b-3p
- hsa-miR-101-3p
- hsa-miR-186-5p
